sno(s)RNA catabolic process
Bos taurus, Gene Ontology annotations

The chemical reactions and pathways resulting in the breakdown of snoRNA, small nucleolar RNA, any of a class of small RNAs that are associated with the eukaryotic nucleus as components of small nucleolar ribonucleoproteins.

Identifier: GO:0016077
Synonyms: sno(s)RNA breakdown; sno(s)RNA catabolism; sno(s)RNA degradation
Parent terms: is a RNA catabolic process; is a sno(s)RNA metabolic process
Child terms with annotated genes: nuclear polyadenylation-dependent snoRNA catabolic process (1)
Aspect: biological process
Evidence codes: IBA biological aspect of ancestor; IEA electronic annotation; ISS sequence or structural similarity

Genes annotated directly (1):
- NUDT16 (nudix hydrolase 16): involved in, IEA; ISS; IBA

Further genes annotated to more specific terms (1):
ZCCHC7
